increased ganglioneuroma incidence
Mus musculus, Mouse Genome Informatics, Mammalian Phenotype annotations of single-gene genotypes

greater than the expected number of a benign neoplasm composed of mature ganglionic neurons in a given population in a given time period; cells may be scattered singly or in clumps within a relatively abundant and dense stroma of neurofibrils and collagenous fibers

Identifier: MP:0010362
Parent terms: is a increased nervous system tumor incidence

Genes whose perturbation gives this phenotype (1):
- Ret (ret proto-oncogene): Ret<tm2.1Cos>/Ret<tm2.1Cos> PMID:10675330
